Pathway: carnitine biosynthetic pathway
Species: Homo sapiens
Database: Rat Genome Database Pathway Ontology annotations
Description: Those metabolic reactions involved in the synthesis of carnitine. It involves the amino acids lysine and methionine and it largely occurs in the kidney and liver.
Identifier: PW:0002292
Parent terms: is a carnitine metabolic pathway
Evidence codes: EXP inferred from experiment

Genes annotated directly: EXP from SMPDB (5):
ALDH9A1, BBOX1, SETD7, SHMT1, TMLHE
